Organism: Homo sapiens
Source: Harmonizome dataset DISEASES Experimental Gene-Disease Association Evidence Scores
Set type: disease
Association: gene-disease associations by integrating evidence from experimental studies
Measurement: genetic association by data aggregation from genome-wide association and other genetic association studies

Genes (296):
HLA-DRB1, NOTCH4, HLA-DQA1, PRRC2A, CFB, BRD2, HLA-DOB, TNXB, LY6G6F, ABHD16A, HLA-C, HSPA1L, PRRT1, ATF6B, SLC44A4, TRIM26, PBX2, RNF5, SKIC2, EHMT2, WHR1, ARID5B, MICA, AIF1, TRIM31,
ATAT1, NFKBIE, TRIM40, PSMB9, C6orf47, PSORS1C1, NEU1, ZNF99, AFF3, ZFP57, POU5F1, PLD4, HLA-DPA1, MICB, IP6K3, HLA-E, MUC21, TRIM15, HLA-A, PSMB8, PPP1R11, ANXA3, PUS10, LY6G5C, MUCL3,
IL2RA, RPP21, ANKRD55, CCR6, TNPO3, POLR1H, HLA-DPB1, HLA-DOA, DHX16, C6orf15, BAG6, HLA-B, HLA-G, CSF2, NFKBIL1, SPATA31F1, BCL2L15, SPRED2, REL, PDE2A, CCSER2, HLA-DPB2, MLN, ITPR3, HSD17B8,
ABCF1, CD40, AIRE, RTKN2, GPANK1, IER3, ATP8A1, CTLA4, B3GNT1, CD83, PHF19, PADI4, PTPN2, SEC24B, KIFC1, LRRC18, OCA2, WDFY4, CCL27, TNF, UQCC2, CCL21, BAZ1A, MACIR, PTPN22,
PSMA4, NFIA, ZKSCAN4, C5, CNTFR, SPSB1, FAM107A, CDSN, DOK6, ZSCAN26, RIPOR2, MCTP1, NKAPL, KIF5A, PPP1R10, PPM1H, CDH12, TIMMDC1, RIT2, MMEL1, RAB14, BATF, GALNT18, NRXN1, SLC7A1,
TRAF1, TRPS1, JMJD1C, COL11A2, APOM, GNL1, MDGA2, CLSTN2, CCNG2, ENOX1, OR2H1, MAS1L, ZNF175, SLC6A11, REEP3, CPXM1, LTA, CTIF, PGBD1, LOC401324, PRKCH, OLIG3, RPS18, ASB15, PDS5A,
AGPAT5, GDAP1, PHACTR3, STXBP6, PAPOLA, GRHL2, RNASET2, ZSCAN9, N4BP1, OTUD7A, BCOR, ETFA, FAM169BP, FADS1, FADS2, ETS1, ISG20, PAX5, PCDH15, RCHY1, ZPBP2, MLLT3, CYP4F22, NTN1, PCM1,
IL11RA, DDX39B, VTCN1, BICD1, DDHD1, ZNF165, CEP128, PRICKLE1, CDH6, GRIN2A, IL6R, GABARAPL3, RBM38, TRIM27, IL2RB, NRG3, PDE3A, GCH1, PRKN, LOC399716, ZKSCAN8, CD247, ARHGEF3, MGAT5, HRH2,
CTNNA3, LONRF2, STAT4, SLC30A1, CEP43, TBX5, RPLP1, TNFAIP3, DAXX, TAPBP, MAP2K6, DCLRE1C, OR2B6, KCNJ3, LEMD2, TMPO, CNTNAP4, TMEM121, EGR2, KLF7, UNC5C, OR5V1, DNAI1, UBASH3A, OLFML3,
CDK6, CACNG4, SLCO1C1, PRKCB, MAGI3, UHRF2, SIGLEC6, BLTP1, BLK, ZBTB38, RBFOX2, BTN3A3, ENHO, MRPS31, TAGAP, ALPL, GSN, GPX3, PPP1R18, ADGRA1, SULT1C3, SLC71A2, GALC, TRHDE, FOXO1,
NCALD, DSCAM, PAPOLG, TUT7, ZMYM4, SALL3, HMG20A, SH2B3, EMILIN2, SFTA2, HSPA14, ATE1, TNR, ZDBF2, PTPRJ, NRM, PARD3B, BTN2A1, HLA-DMA, SLC17A8, NYAP2, HSP90AA6P, EIF4E3, CDNF, ERBB4,
AHR, CELF2, SHKBP1, RASSF8, MMP16, PTMAP5, ABT1, C9orf152, PRSS16, YTHDC2, TNFRSF11B, PADI2, TMEM135, PHTF1, NPAT, FAM135B, HLA-DQA2, CALCOCO1, CD2, RSBN1, DEPDC5

Gene set: rheumatoid arthritis
An arthritis that is an autoimmune disease which attacks healthy cells and tissue located_in joint. (Human Disease Ontology, DOID_7148)
